citrate metabolic process
Xenopus tropicalis, Gene Ontology annotations

The chemical reactions and pathways involving citrate, 2-hydroxy-1,2,3-propanetricarboxylate. Citrate is widely distributed in nature and is an important intermediate in the TCA cycle and the glyoxylate cycle.

Identifier: GO:0006101
Synonyms: citrate metabolism
Parent terms: is a tricarboxylic acid metabolic process
Aspect: biological process
Evidence codes: IBA biological aspect of ancestor; IEA electronic annotation

Genes annotated directly (3):
- aco1 (aconitase 1): involved in, IBA
- cs (citrate synthase): acts upstream of or within, IEA
- acly (ATP citrate lyase): acts upstream of or within, IEA
